Organism: Caenorhabditis elegans
Source: Gene Ontology annotations
Aspect: cellular component
Evidence codes: IBA biological aspect of ancestor; IEA electronic annotation; NAS non-traceable author statement

Genes annotated directly (17):
- rpb-8 (putative DNA-directed RNA polymerases I, II, and III subunit RPABC3): part of, NAS PMID:16877568; IBA
- rpc-11: part of, NAS PMID:16877568; IBA
- rpc-2: part of, NAS PMID:16877568; IBA
- rpac-19 (putative DNA-directed RNA polymerases I and III subunit RPAC2): part of, NAS PMID:16877568; IBA
- rpb-5 (DNA-directed RNA polymerases I, II, and III subunit RPABC1): part of, NAS PMID:16877568; IBA
- Y47G6A.9: part of, NAS PMID:16877568; IBA
- rpc-1: part of, NAS PMID:16877568; IBA
- W09C3.4: part of, NAS PMID:16877568; IEA; IBA
- let-611: part of, NAS PMID:16877568; IEA; IBA
- rpb-12 (DNA-directed RNA polymerases I, II, and III subunit RPABC4): part of, NAS PMID:16877568; IBA
- rpc-25: part of, NAS PMID:16877568; IBA
- rpac-40 (DNA-directed RNA polymerases I and III subunit RPAC1): part of, NAS PMID:16877568; IBA
- F26E4.4: part of, NAS PMID:16877568; IEA; IBA
- rpb-10 (DNA-directed RNA polymerases I, II, and III subunit RPABC5): part of, NAS PMID:16877568; IBA
- rpb-6 (putative DNA-directed RNA polymerases I, II, and III subunit RPABC2): part of, NAS PMID:16877568; IBA
- W06E11.1 (RNB domain-containing protein): part of, NAS PMID:16877568; IBA
- M106.7: part of, NAS PMID:16877568; IEA; IBA

GO term: RNA polymerase III complex
RNA polymerase III, one of three nuclear DNA-directed RNA polymerases found in all eukaryotes, is a multisubunit complex; typically it produces 5S rRNA, tRNAs and some of the small nuclear RNAs. Two large subunits comprise the most conserved portion including the catalytic site and share similarity with other eukaryotic and bacterial multisubunit RNA polymerases. The remainder of the complex is composed of smaller subunits (generally ten or more), some of which are also found in RNA polymerase I and others of which are also found in RNA polymerases I and II. Although the core is competent to mediate ribonucleic acid synthesis, it requires additional factors to select the appropriate template.
Identifier: GO:0005666
Synonyms: DNA-directed RNA polymerase III complex
Parent terms: is a DNA-directed RNA polymerase complex; is a nuclear protein-containing complex
